HYDRAMETHYLNON
Homo sapiens, DSigDB

Evidence: PubChem bioassay activity

Targets (7):
- AHR (aryl hydrocarbon receptor): Potency 1.2197 uM; AhR Potency (uM) 1.93312 uM
- AR (androgen receptor): Potency 35.4813 uM
- CYP19A1 (cytochrome P450 family 19 subfamily A member 1): Potency 8.6349 uM
- ESR1 (estrogen receptor 1): Potency 3.0638 uM; Ratio Potency (uM) 7.46844 uM; Potency 14.1254 uM; Potency 48.9662 uM
- NR1H4 (nuclear receptor subfamily 1 group H member 4): Potency 19.4938 uM; Potency 31.6228 uM
- PPARD (peroxisome proliferator activated receptor delta): Potency 39.8107 uM
- VDR (vitamin D receptor): Potency 13.8006 uM
